Organism: Homo sapiens
Source: Harmonizome dataset HuBMAP ASCT+B Augmented with RNA-seq Coexpression
Set type: cell type
Association: gene-cell type associations from curated genetic association studies
Measurement: association by various assays and literature curation

Genes (12):
ANPEP, AZU1, CEACAM8, CR1, CTSG, ELANE, FCGR1A, FUT4, MPO, PLAUR, PRTN3, SPN

Set: Bone marrow_CT2_promyelocyte
